Organism: Homo sapiens
Source: Harmonizome dataset JASPAR Predicted Human Transcription Factor Targets 2025
Set type: transcription factor
Association: target gene-transcription factor associations predicted using known transcription factor binding site motifs
Measurement: association by computational motif search

Genes (2042):
H3C7, KRTAP4-3, KRTAP4-4, KRTAP4-12, KRTAP4-6, SLC39A13-AS1, H4C15, KRTAP4-5, KRTAP4-11, KRTAP4-2, KRTAP5-7, LINC02893, KRTAP4-1, KRTAP4-8, TBC1D3G, DUT-AS1, SPANXA2, KRTAP5-2, RNASE1, CCDC166, GUCA1ANB-GUCA1A, KRTAP1-5, PYDC5, ITGBL1, KRTAP9-2,
APOBEC4, SPANXA1, CFH, SPANXN5, CTAGE8, TBC1D3I, TAC4, MCM7, SPATA17, CSNK2A3, AKR1C1, DMD, UGT2A2, TMPRSS11F, P2RY6, TTR, CNGB3, HSD11B1, NAT8, FGFRL1, STPG3, KRTAP1-3, ICE1, SPANXD, KRTAP9-1,
C1QTNF7, THBS1, SCAPER, KRTAP4-9, KLK1, EPX, BCL11B, MLF1, PTPRA, AMTN, RGPD1, RANBP1, KRTAP19-7, KLF18, CTAGE9, CTAGE6, FMO4, TMEM144, HTN3, KRTAP16-1, IL1R2, OR14C36, H2BC4, MAGEL2, LCE7A,
RSPO1, KPRP, TSPAN8, SYNGR3, RGS18, HSFX4, TRPM1, TRPV6, KCNJ5, OR6N2, DLAT, DDI2, TNIP1, AKR1C3, RIN2, LOC100996750, BRS3, ALG10B, HJV, SLC10A5, TP53RK, ZNF491, ANKDD1B, P2RY14, IL17F,
ARF6, CCR5AS, SPRTN, PFKFB1, PLA2G5, GLYATL1, NOTCH2, KRTAP9-7, OR2W3, DEUP1, ERLN, SEC14L3, GRIFIN, RTL3, MSANTD1, SCN10A, ANXA8L1, UPK3BL1, RPS21-DT, KRTAP9-4, TPBG, CRB3, LGALS3, TARP, PDE1A,
ATP5PB, OR10AD1, TEK, MUSK, MOB4, KRTAP9-6, KIF2C, KRT39, MUCL3, SLC19A1, KRT34, NLRP12, KLHL20, STAP1, FOLR2, FAM117B, PNKD, ANKRD22, AMY1B, KLHL14, KRTAP9-3, OR1A2, SH3BP5, FSCB, DPEP2,
UBQLNL, ACSF2, OR10J4, SNTG1, NRAS, SPACDR, EED, FBXL15, ZNF778, IMPG1, ARTN, IL12B, RPL10L, SORBS2, SAXO5, HTN1, PPAN-P2RY11, FARP1, PYDC2, GSDMB, SCYGR5, TCAP, ADM5, SLAMF9, CLCNKA,
CACNG5, OR11H4, GOLGA8B, PAPPA2, ZNF689, CXCL10, HSPB2, PNISR, TRIM6-TRIM34, VAMP1, GYPE, OR4X1, TMEM140, FAM25G, RAPGEF3, STARD5, RIT2, CCNDBP1, CALD1, NXNL1, MVP, BMPR1A, PCSK1, DNPEP, RGS14,
KRTAP5-11, KCNK2, KLRF2, LYZL6, CEP135, JAML, HNF1A, H3C13, SCAF1, TPRA1, REEP4, TFR2, PBXIP1, RAB9A, PROC, FAM110B, VCY, SCYGR4, IL3RA, MIPEP, SEC16B, MACC1, RBAK-RBAKDN, ACCSL, KLK14,
GRIK5, CTSS, GC, NGLY1, HBS1L, MRGPRE, RNF133, RASSF3, SPATA9, PHYHD1, BTK, DMKN, SUN3, BRMS1L, ZNF547, SPTLC3, OR3A3, MTA1, WDR49, COL4A2, KDM3A, KRTAP3-2, SLITRK5, CLEC10A, HTR3B,
KLC4, CFAP299, CYP2C9, ITM2C, STOML3, EDA, OR2T5, ZBTB10, OR1J4, KRT77, SPRY3, CTSV, SAMD9, PLS1, PLPP6, GLRX5, SSC4D, SMTNL2, KRTAP9-9, BEST4, CFAP107, GCNT1, BPIFB4, DYNC2LI1, STON1-GTF2A1L,
SDR42E1, CUL4A, PCDH18, SPINT4, B4GALT3, OR4E2, CSTL1, SGTA, ANKRD13A, KCNA4, OR52M1, TSTD1, CALR, CLEC4M, CLHC1, OR10T2, VMA21, ARSL, SPMIP5, NKIRAS2, UBA5, RNASE3, CCDC112, TLR3, TLR7,
EFCAB8, PROM2, SPX, GNRH1, CELA3B, NLRP2B, TRIM59, RAD51AP2, NAALAD2, IL22RA2, SPATA22, OR52E4, IGFN1, OR2L2, TECPR2, ATAD2, SSPN, CINP, ISY1-RAB43, LIPF, IGF1, ATP2C1, F9, OR5P2, JPH2,
FBXW8, B3GALT5, CILP, FILIP1L, PI15, FAM240B, DNAH8, LRTM1, OR4F15, RAB33B, AOC2, FCAR, PCDHA6, OR8J3, ZNF134, NLRP1, COMMD7, VGLL1, KRTAP2-3, ZNF85, UGT2B11, ANK2, CYP1B1, PEX5, USP39,
CD1C, WDR89, ODAPH, BTNL8, EFCAB5, OXT, TM4SF19, ANKRD46, FOXR2, DGCR6L, CYP4X1, CPA4, OR51F1, BTBD17, TMCO5A, PLP1, OR7C1, FPGT-TNNI3K, STX11, MINDY4B, OR8G3, KRTAP1-1, OR2L3, CABP5, PLEKHS1,
PLCXD1, KRT33B, GNE, MUCL1, CCDC27, DEFB107B, CCDC90B, LACC1, PPP3R2, OR9I1, CXCR6, PRSS2, OR9Q1, DNAJB8, SRMS, DMTF1, DUS2, SAMD8, MED8, OR2A25, PRR32, RPL4, DNAJB7, KCNJ1, RBPJ,
NDRG1, LDB3, EFCAB13, HOXA7, PISD, ADGRE2, CDK3, OPTC, HSFX1, TDRD15, CLIC3, PRSS58, ADAM29, SFTPB, NME7, MICAL1, KCNG4, CHURC1-FNTB, IP6K3, NTN5, SC5D, SIL1, RUBCN, ZBED1, DHRSX,
ABHD14A, DPEP1, MLLT10, IFIT1B, JRK, HSFX3, SLC17A1, KRTAP1-4, OR1B1, PRRX1, STK31, OR5AR1, ATXN7L2, LRRC8D, COLEC12, TRIT1, DIS3L2, KRTAP19-3, ACSM6, AOC3, SYBU, GPR162, ANGPT4, KCNA2, PSG8,
AQP4, ARID4A, FAM236C, TSPAN19, KIFC3, APELA, OR2M7, ATP1A4, LRRIQ1, VIT, CNTFR, PHLDB2, PDPK1, CSAG2, AURKB, MYNN, CA14, MAP7D3, DSG1, SLC1A7, TRIM5, AP3M1, CYP2R1, SIMC1, CSNK2A2,
AKR1B10, TM4SF1, RPF1, PRPF38B, H2AC11, LRRC17, ST18, GNPNAT1, CCDC141, PEX12, SOAT1, UBXN10, PCDHA11, ATF7, FABP4, TMEM244, CD2, SLC2A7, MINDY1, PRUNE1, FMC1-LUC7L2, CPHXL, SCGB1C2, LRRC34, GEN1,
HBD, PPP2R3B, GYPB, FRMD7, C1QTNF1, IFNA13, GABRP, CYBB, CECR2, TBC1D3, S100A7, SLC9C2, FBXO4, CD163L1, CHRND, TBC1D3B, KIF6, OR56A3, LPAR6, CFHR3, H2AP, HLA-DMB, MAP3K19, KLHL8, SBDS,
CHGB, FRG2C, PRR22, GAGE12B, PECAM1, GPR25, OR11H7, ASIC2, CDH10, PRKD2, GAGE12J, GPX8, ACTR3B, CTAGE1, DEFB113, SLC51B, KCNH1, GNRH2, TTLL3, NPRL2, KRTAP27-1, SPAG16, PRPS1L1, UBN1, AZIN1,
RBM4, FOLR3, ADAR, IFNA16, OOSP4A, PRAMEF7, C1RL, NCAPG, CD3E, CYP4A11, OR2A42, DNASE2B, RERE, SYVN1, HIVEP1, ASTL, DEFB125, MUC21, MASP1, FAM13B, DEFB110, IL37, GPAT2, SLC44A5, METAP2,
BDKRB1, MCHR2, NFIA, GAL3ST1, GMNN, PDZD2, SCOC, NFE2L3, RNF14, SOFU1, CHRNA6, SCRN2, AHR, DYDC2, TGM4, RNF138, BFSP2, ZBTB38, ARHGAP11A, IL31RA, TMEM236, DDTL, ERGIC2, TLR10, SMR3A,
OR5AC2, PDE8B, JADE3, KIR2DL3, TAF11L11, LY6S-AS1, CALM1, CCL14, DNAH17, DHX34, GORASP2, RDH11, BTLA, SLC16A10, FANCC, CDH18, ZNF138, PLK5, THRSP, FBXO24, AKNA, KRTAP5-10, APOF, CCDC50, NTNG2,
GLIS2, KRCC1, SPAG17, LSMEM1, TBC1D3K, OPCML, MYL10, TBC1D3E, PCDHA13, TRIM39-RPP21, STATH, EMB, PABPN1L, HERPUD2, TNK1, HTR5A, CCL18, CH25H, CENPM, UGP2, SLAMF7, TBC1D3L, SMIM45, SPANXN2, IGFBP1,
SLC40A1, FERMT1, CCDC14, CIMAP2, SLC3A1, CA3, SLF2, FCRLB, TESPA1, UBAP1L, MYO1H, ARL14EPL, FCRLA, PADI6, PLPPR2, SANBR, LRMDA, KLB, PDE11A, MYCN, DEFB126, TNFRSF9, KRTAP10-12, PROX1, PDIA5,
SPDYA, SEC22B, CACNA2D2, ASB14, RBP3, HLA-DRB1, HLA-DRB5, MGP, PZP, WNT16, CKMT1A, CKMT1B, UBD, SLC6A12, LRP10, KRTAP5-4, CFAP70, ZNF772, SCGB1D4, KRTAP22-2, FAM90A17, ARL6IP4, NT5C1B-RDH14, KRTAP2-2, HS3ST3B1,
AGAP9, HEPACAM2, ZNF431, ACSS3, AOC1, NLRP8, FAM89B, SERPINB3, SERPINB4, RIPK2, DMAP1, OR2F1, CNPY3, ZNF614, DLGAP3, EEF1AKMT4-ECE2, KRTAP10-8, TRIM40, MYH15, USP40, LRP5, UGT2B10, LRIF1, DCN, ASAH2,
GCC1, PPP1R10, MPG, AAGAB, CHMP4B, VPS72, TOX4, SNX31, PRAMEF19, RAB39B, H3-3B, NEIL2, SH3BGRL, HMGN5, RGS21, DGAT2L6, TAS2R8, SIGLECL1, REG4, DRC11L, DEF6, PIGV, SP140, CYP4B1, SPAG6,
KIAA0408, OR4S1, NDST4, QPCT, SMIM13, RUSC2, PPP1R9A, ACP2, STK26, HDGFL1, IGIP, GABRR3, CASC3, ADH7, USP3, ERMN, CPE, POTEA, TGIF1, MOSMO, BASP1, DPM2, PLEK, ASB9, KLHDC4,
RPL36A-HNRNPH2, PAPPA, TMEM100, RPL36A, POLD1, GGA2, PCDHGA3, TDO2, NEB, ALLC, HSD3B2, PKD1L3, CYP2E1, MS4A3, STRIT1, TTC29, HLA-DQA1, CEACAM21, CELA3A, FAM170B, SERPINA3, MIS12, CEP152, LILRB1, GZMK,
GANC, SUMF2, RAMACL, SERINC2, FAM110A, OR4F3, EXOSC5, KRTAP12-4, FN1, WSCD2, BCKDHA, STARD6, ADGRG7, NTAQ1, PLAAT4, TMEM67, TBPL2, R3HCC1, FAM81B, DCANP1, IAPP, GPATCH2, HOXD1, HMOX1, XYLT2,
ADRM1, TAFAZZIN, SMIM31, TMED4, CMC1, TRIM22, PABPC1L, SLC39A10, TGFBI, FABP1, SPIN2A, SPRYD4, CYP24A1, RINT1, TMEM51, CLCA4, CCDC87, GAN, CCS, KNL1, MS4A2, OGT, DOCK6, EYS, ADO,
KRTAP10-11, SMARCA2, C1QTNF9B, SHQ1, RAB6D, CAMKK1, GPC1, CTSC, WDR48, CYP1A2, TMEM45A, ANKH, C1R, HSD3B7, CLDN10, ETV3L, TC2N, HOOK3, OR9A4, CBFA2T3, SLC18A2, IGSF1, CCDC182, VNN2, RPS6KA6,
APEX1, DEPDC1B, PMPCB, RTF1, OR2L5, GRAP, RNLS, AURKA, TM9SF1, TRIM27, ALCAM, CCL1, OSBPL1A, TAS2R3, DNMBP, MIS18BP1, FTHL17, FHIP2A, KPLCE, OR7G1, SCPEP1, NDUFAF1, USH2A, MAGOHB, RNASE2,
TIAM2, ZNF358, BMAL1, FBXW10B, KRABD5, SYT4, GLT1D1, ZNRF1, CLCNKB, RNF148, AREG, CD33, MPO, LACTBL1, PCDHB1, ALPG, GASK1A, KDSR-DT, OR4D6, OR1M1, RPA3, FABP12, FPR2, PTPRJ, TGFBR3L,
RPL11, AWAT1, FAM217A, GRID2, RBL1, QTRT2, UPK1A, HMGB4, AP2A2, ORMDL2, OR6J1, CMTR1, WFS1, IMPDH2, CLDN4, MTMR1, EID1, GM2A, TSNAX-DT, KRT33A, CISH, MAPKAPK3, ANKS4B, CRYBB2, ZNF132,
ZNF473, MMP1, FEM1B, MYO10, CCDC85A, PEX14, MBNL2, CCDC125, TMEM254, UBL4A, MROH7, RNASE13, KCNH3, HEPN1, MOCS2, REG3G, LIPK, CAPN10, PARVG, JPT2, DUSP13B, SPATA31G1, UBA1, SMIM19, TRMU,
NDNF, OR8B12, SYNM, THADA, EDN3, IGFBP7, DEFB112, CHRM5, OR56B1, NUGGC, FGL2, COBL, DNAJC17, ESYT1, ZC3H10, CPO, OR8H2, PRAM1, MLNR, DIRAS3, OR4K3, TNNI1, AKR1C2, ALG1L2, HAPLN2,
DPP7, PIP5K1B, PRRC2C, TBKBP1, IFNW1, XAB2, WDR41, DHODH, PARP15, RNF146, GREM1, IFITM10, MELK, STK35, TMEM123, DNAI1, PET100, RNPEP, KHDC1L, TYW1, OR1K1, RCAN3, MTM1, CTRB1, SLC4A1,
CYP1A1, ACRV1, INSC, AS3MT, FIGLA, ABCA13, FSTL5, ZNF738, EPN3, DYRK4, OR52B4, FSD2, PALD1, NME9, SYCP1, TAS2R38, FSBP, LRRN4CL, MYMK, BOK, SVOP, IL33R, RNASE11, SPATA31E1, AQP3,
NSUN6, DSPP, IL18R1, CHRNB2, RNF2, TRIM42, GSTM2, TPBGL, ARL5B, ZBTB17, FASLG, CFAP91, OR7A5, PLGRKT, OR4B1, DCAF8L2, MPZ, UBE2B, FBLN5, GJB2, GPR151, KLRC2, SNX20, ZIC4, GGACT,
EXOC3L4, SMCP, CDKL3, ASB6, CHUK, IQUB, RIPOR3, ART4, GALNTL6, GAS2L2, LRRC10, PLA1A, JAK2, FEZF1, KIF4A, ATXN7L3B, ZFYVE19, MS4A12, KRTAP12-1, TREML4, F8A1, CCDC63, CLDN5, ING3, F8A2,
CCNT2, CREB3L3, POU2F3, USP8, SCYGR6, SLC17A9, LGMN, HERC6, LEO1, PLGLB2, CTTN, DNHD1, PRELID2, ABI3BP, LRRC58, PTP4A1, TMPRSS3, CLDN18, PLG, MARS1, DYNLT2B, CFAP157, CDH26, PRR30, MAP7,
KRTAP19-2, IGSF11, TMED10, OIT3, OR2G6, GTPBP8, SH3BGRL2, EPS8L1, MAGEB18, RAB44, PTP4A3, TMA16, DEFB104A, SAMD11, ATP6V1G2, PES1, JADE2, COQ8B, BORCS5, TEX55, GHITM, SP140L, TSPYL1, ADARB1, ATAD1,
ANKRD60, KCNS3, KRTAP20-3, SP100, CERCAM, TRIM44, MID2, PKMYT1, SLC25A46, TCHH, DDX19B, WDPCP, AARS1, MINDY4, NPM2, ZNF410, TPD52L1, PROK1, KLHL6, LLGL1, FCN1, KRTAP25-1, CSPP1, DKK2, ULBP2,
MFSD1, INTS6L, FAM236A, TAGLN, AGXT, FBXO40, BRD2, PRKACG, TFDP2, SLC43A2, HEPH, METTL23, EPC2, STAM2, TMPRSS11E, ECT2L, MEDAG, MEOX1, SPATA31D4, SPATA31D3, PKD2L1, SMIM42, POU5F1B, ABCB5, RNF225,
RANGAP1, BCO1, LIMCH1, CHRAC1, TMED1, NBPF8, ZNF737, EGLN3, TAS2R10, BLZF1, CISD1, MAGEB1, FAR1, NPIPB9, TAF9B, MCTS2, GLDN, OR8B3, SCGB1D2, SLA2, UGT3A1, RUFY1, ACSM2B, CABIN1, MFAP4,
BATF, KPTN, TNK2, RANBP6, S100P, SLC1A6, FYB1, CLXN, TAF11L2, ZNF112, TRAPPC6B, CHI3L2, SEC14L4, SERPINA9, ZNF215, EIF3G, LYZL2, NRSN1, NBEAL2, SCARB1, HEATR4, CYB5R2, LURAP1L, LRP12, KCNT1,
REP15, RETREG3, CTSO, RND3, MAPK13, ZNF211, TUBAL3, IL18BP, DYRK3, PMFBP1, GFOD2, SLC25A47, ZBTB40, OR4C6, TEX44, OOSP4B, TEX29, IL19, IL15, CRHR2, LAGE3, OR10G6, PITX2, SP8, GCC2,
PARP16, DCTD, NPR1, INHBA, ADIG, DDX11, JCAD, FLRT2, CASD1, IL1B, KLHDC9, EIF5A2, UGT3A2, PSMA8, ZNF564, MOGAT2, GUCY2F, OR6M1, HEATR6, RXFP3, SLC16A5, CLIP4, RD3, HRNR, ETFDH,
HSFX2, RIBC1, LYPD8, MLXIPL, KCNV1, NRIP3, LMOD2, ZSCAN16, UBL5, SULT1C4, STEAP2, RTP2, FBXL12, HYPK, LMO7, GPR52, OR11H1, AMY1C, TMEM231, ANKRD28, SH2B3, RNF181, RAB3C, OR11H12, MTR,
MGA, ANKRD55, TEKT2, DEFB115, OR5M10, CR2, HNRNPA1L2, KSR2, LYVE1, PEX19, TPST2, AMBRA1, TANGO6, AKAP13, MOCOS, TINAG, OR10X1, MAGIX, HSPA2, ZNF559-ZNF177, OPN1MW3, SLC71A1, GAGE12C, BRIP1, GAGE1,
RSPH9, HPGDS, SERPINB2, SUPV3L1, RBBP8NL, OR5B3, CTSK, MYADM, CLEC18C, GAGE13, DRD2, IL17REL, JMJD6, DOC2B, PDGFRB, AK8, SZT2, SLC7A6OS, GUCA2A, GALNT5, ST8SIA1, GAGE12H, GAGE12D, GAGE12E, GAGE12F,
GAGE12G, FOXB1, TNFSF18, CCT8, KRTAP21-1, PRMT7, SERPINA12, HABP2, GAGE2E, GAGE2A, GGTLC3, NUBP2, FAM186B, GLI4, GPR88, OR2L13, OR10P1, TNFRSF11A, KRTAP10-3, MC3R, FGA, CCDC179, RARA, KLHL4, TM7SF2,
GP9, PSD4, G6PC2, DGKB, ATG101, UBA7, FAM184A, GIMAP7, FBXO5, SSTR2, LIMA1, OASL, TRHDE, TBC1D8, CNOT11, SPRR2G, STX19, RFLNB, GARIN2, DDI1, CAMK2A, ZBTB8B, ECH1, CNTF, AKIRIN1,
ARHGAP29, ERP27, DNAJB4, AGBL3, KRTAP9-8, NLRP6, ZNF488, IL23R, GRPR, VSX1, LIMD1, TTLL7, SLC3A2, SLC5A11, MEF2C, AIG1, VTN, OVGP1, AMY2A, L2HGDH, MYOF, FOXD4L4, FOXD4L3, DOK6, OR52R1,
RCAN2, DMAC2L, PPDPFL, CNKSR2, CSTA, ATAT1, DUSP28, PRKG1, UCHL1, CD180, CCDC83, UTP6, RGPD2, TLK1, DCBLD1, OR6C76, CNOT8, CCR8, TNPO1, PRDM7, IFT88, MKRN2OS, SPATA13, TSPAN16, KCMF1,
GTF2H2C, EDDM3B, NFKBIL1, PID1, ZBTB47, ZMAT2, HDX, CAPN12, LCTL, CCNT1, VPS33B, TAF13, C1GALT1, TMOD1, SLC49A4, CRYBA4, SIRPA, IL22, COL11A1, PATE1, MICU2, PPP5C, NTMT1, BDNF, MMP26,
MUC20, SMIM5, CNTNAP4, CARD18, CFHR4, MEP1A, PCDHB16, RUNX2, MRPS35, NOCT, TMEM272, VMA22, TMPPE, NCR3, ITGB7, GPS1, GABRR2, DAZL, GLB1, SLC25A52, AK1, MMP12, CSTF1, TPO, RAMP3,
STEAP4, CEP126, PLXNB1, CABP4, OR4F17, SAP18, SCYL2, FAM133A, IARS2, CD2AP, CSHL1, MAP1LC3B2, GADD45B, LENEP, ZP4, EXOSC7, SAAL1, UBC, PIAS4, MRGPRX4, WFDC11, CNDP1, SPACA7, OR13C3, RGL4,
NEU3, LMO2, CSH2, CSH1, RNF13, AKAP6, WDR36, AGL, SLC22A25, TMEM17, TACR1, LAMA2, SPATA21, EIF2S3B, BICRA, MCCC1, PENK, ADAM7, HSPA14, LAYN, RABGGTA, SUFU, PRNP, DHRS7C, ANKRD37,
ARHGEF6, NUF2, CDC42SE1, COL22A1, TAS2R19, ERVK3-1, CROCC, SAC3D1, MTMR3, SF3A3, MSMO1, CRACR2A, CAVIN2, MSANTD7, FAM76A, OR8B2, TRAK1, ITGB1, FSHB, KIAA1210, OR5D13, DNAJC12, LAPTM4A, MZT2A, RBMXL2,
RFX2, SEMG1, LIMK2, GSTO1, CHP2, POLR1B, SCIN, SMCO3, CHD8, OR1L1, SLC20A1, FABP5, P4HA3, PCDHB5, SAA2-SAA4, MYOC, CCR5, SAA2, TMPRSS5, OR6F1, GLYATL1B, ITGAD, OR4F29, OR4F21, LRRC19,
CDK11B, NOX5, TP53BP2, DPEP3, NEK7, TBCB, ELMOD2, BRPF3, INS, ARHGEF10, OLFM3, NME1-NME2, CD1D, OR4F16, OR11H6, CYP11B2, DDX60L, LCA5, PPP1CB, EOGT, POP5, GTF2B, GK3, SLC9D1, ZNF831,
SMPD1, KRT36, DMRT1, ZNF275, OCIAD1, POU2AF1, PRAMEF12, CASP12, KRTAP19-6, PDGFRL, IL36RN, CBR1, HBZ, DAB2IP, RPP38, SLC16A9, KCNJ2, SPINK7, CEP63, LIPN, TMEM225, IFNA7, MTNR1A, NAA30, REC114,
SH3TC1, CFTR, OR51E2, OR10H1, OR51C1, IFT81, SAMSN1, ZNF213, SYS1, TGM5, ITIH3, MUC22, PPT2, TCAF1, MED12, KTN1, FOXR1, SWT1, SLC25A18, MTFR1L, IL38, LYPLAL1, NAXE, VXN, RPSA2,
NPIPB13, OR52N2, BHMT, EFCAB10, LIAS, SPINK9, RPL9, OPRK1, TM9SF2, PRND, EFEMP1, RPEL1, THSD4, ATOH8, CA1, CRISP2, PKD1L2, MOV10, GNL2, NRF1, SMC3, RNF182, IFNA10, SPATA31F3, PXYLP1,
RGS8, TAAR6, MPZL3, DEFB119, SLC38A11, MYL5, SLC28A3, KCNIP1, EPB42, UGT1A1, EGFL7, CHADL, SLC6A18, ATP4B, GRID1, FFAR1, FREY1, KCNA3, SLC25A36, PRH2, TAAR5, OR4K13, SLCO1A2, KCNN4, DAPK2,
IL13RA2, TRIM28, SLC27A5, PUM2, FAN1, HSFY2, NUP62CL, TMEM81, RNF39, NUDT17, KLKB1, MYCT1, TES, CRB1, NXPH4, RNF17, CASP10, PGLYRP4, PPP2CB, PNPLA7, OR51M1, IQCF1, GIPC2, MICOS10, DNAAF6,
RIMKLB, IFNA21, IFITM5, ENDOU, NUP43, ABCD2, DNAJB6, TAS2R42, IFI27, MYO1F, OR52J3, S100A8, LNX1, CYP2A13, OR4N4, TBC1D7, PSMB9, CPXM2, SERINC4, ARL11, TRIM29, EVI5, LRRTM3, FAM180A, IFNA4,
CRYAB, CGNL1, CACNG4, ERCC6L2, DDX17, MGAM, IFNA17, DDC, CCM2, TMEM154, CCNH, OR10AC1, POLK, RNASE7, BSDC1, PFDN5, HERPUD1, SEPSECS, PLXNB3, OR8I2, SRY, MAP1LC3A, NDUFC2, PRR18, SPIC,
OPRPN, SLC22A2, F13B, OXSM, TASP1, CCDC7, CASS4, OR13A1, CYP4Z1, KIF18B, AMDHD2, OXER1, SLC25A21, C1D, TDRKH, PGAP1, NBEA, IGFL2, LY86, MRPL33, DOK2, UBN2, SLC8B1, TLNRD1, EPHA3,
CRYBA1, CREB3L2, HESX1, PGK2, SLC11A1, MGRN1, APPL1, PFAS, TCEAL5, THSD1, RNF7, GHRL, IRAK2, NDRG4, PRR20E, AKR1D1, RGS22, STPG2, FCAMR, NOMO2, TEX13D, SLC17A3, APOH, ATP6V0B, FES,
CCDC169, TERF2, TRAT1, ARHGEF12, FFAR4, ZNF662, HPCAL1, NPM3, ATP6V1B2, TXLNA, DEFB104B, CCDC169-SOHLH2, SH3D19, THSD7B, GCA, RTF2, ZNF304, AP2B1, OR2M5, SRRM1, ABCG1, BLID, GOLT1A, DNAJC25, ZNF217,
SSX4, KCTD3, AHSG, POLR1D, DNAJC25-GNG10, RGPD8, ASB17, ISM1, MYO7A, NFE2L1, DEFB103A, ANGPT1, TFEC, DLC1, SLC22A1, FAM47A, SYNGAP1, SFTPA2, SCAND3, TM4SF18, MMAB, KLHL10, LHX8, RETNLB, FAM187A,
TTC33, OR51I2, TTC5, GTPBP4, NQO2, ZSCAN25, SDCBP2, PNLIPRP3, PRPSAP2, XAGE1A, ZNG1E, ZNF593OS, BMX, DCSTAMP, M6PR, NRXN1, ZNF107, GSTM4, MED20, NSG2, CENPS-CORT, PSMD10, CAPZA1, WDR44, ECM1,
GRM1, DDX53, ATAD3C, ATG4A, UQCC3, TACR3, LRRC71, OR4A47, NOTCH4, TP53I13, TMEM209, ZNF679, FAM47C, HOMEZ, RAPGEFL1, LILRA1, CCKAR, TAF11L9, TAF11L10, SCFD2, AGR2, FILIP1, DDX20, LGR6, AZGP1,
EPS8L3, CD7, SAMD13, SPRYD3, LHX2, SERINC3, FBP1, TCEANC, POLD4, USP30, CYP2C19, MAS1L, PIGM, HEY2, PIP5K1A, SQOR, FAM90A16, FAM90A9, FAM90A15, FAM90A20, FAM90A5, FAM90A13, FAM90A8, FAM90A18, FAM90A14,
FAM90A3, CEND1, ARL9, TNR, TBXAS1, KRTAP5-1, TMC8, DNAJA4, CHL1, OSGIN1, CCN2, CALB2, PTK7, ZNF324B, RIMBP2, VTA1, UBLCP1, ZNF655, KYNU, ZNF467, BTN3A3, OR4Q3, GTF2I, CEACAM6, H2AC4,
OR5AU1, TMEM176B, HIF1AN, LSM8, NCKAP5L, ADA2, SUPT20HL2, ANKRD44, POTEB3, ACOT9, IL12RB1, RASD1, UQCR10, ZMAT5, KCNJ15, ABCB4, TMEM120B

Gene list: TAL1::TCF3
Link: https://jaspar.elixir.no/matrix/MA0091.2
